# Chloride Transmembrane Transporter Activity (GO:0015108)

Organism: Homo sapiens
Source: Enrichr library GO Molecular Function 2026
Set type: genes annotated to a Gene Ontology molecular function
Resource: http://www.geneontology.org/

Genes (66):
ANO1, ANO10, ANO2, ANO3, ANO4, ANO5, ANO6, ANO7, ANO8, ANO9, APOL1, BEST1, BEST2, BEST3, BEST4, BSND, CFTR, CLCA1, CLCA2, CLCA4, CLCC1, CLCN3, CLCN4, CLCN7, CLCNKA,
CLCNKB, CLIC1, CLIC2, CLIC3, CLIC4, CLIC6, FXYD1, FXYD3, GABRB2, GABRG2, MFSD8, OCA2, SLC12A2, SLC12A5, SLC12A9, SLC17A6, SLC17A7, SLC17A8, SLC1A1, SLC1A4, SLC25A14, SLC25A27, SLC26A1, SLC26A11, SLC26A2,
SLC26A3, SLC26A4, SLC26A5, SLC26A6, SLC26A7, SLC26A8, SLC26A9, SLC4A1, SLC4A2, SLC4A3, SLC4A8, SLC4A9, TTYH1, TTYH2, TTYH3, UCP2
